HOXC11 (homeobox C11)
Homo sapiens, ChEA3 tissue library, cervix

Content: genes co-expressed with the factor in samples of this tissue

Co-expressed genes (300):
ALG3, PRRT1, DNAJA3, ASIC3, HOXC13, AUP1, KRI1, CLK2, HOXB5, USP21, FAM167B, CCER2, GPR108, PPT2, SEMA3B, PARP3, FRAT2, CCNO, FAM229A, DNAAF3, NOP2, COASY, CBX2, B4GALT3, HOXC6,
RASSF1, TRAP1, CLDND2, RGL3, TMEM37, CD320, ZNF692, PODXL2, CRYBB3, PRSS21, PAQR6, PELP1, SETD1A, SMIM45, SCARB1, MCIDAS, UBE2O, IL27RA, ANKRD13B, RP11-156P1.2, CLASRP, CNNM3, FAM131C, ULK3, TFAP2A,
RP13-128O4.3, REPIN1, BSG, HOXD9, YJEFN3, C6orf136, KRTAP5-1, KMT5C, ZG16B, LPCAT4, DDX41, NPRL2, SLC25A39, TSEN54, NAA80, TMEM147, HPDL, ADAMTSL5, MEF2B, NR1H3, THOP1, AKAP17A, ZIC2, UCN, TRIM65,
HSD17B1P1, PRDM12, PYCR2, CRTC2, G6PC3, RASD2, KCNQ4, TIMM17B, CA11, FBXL16, P2RX5, DLX4, QRICH1, DRC4, TNFSF9, FOXRED1, SLC25A28, RNF44, MSTO2P, CYP11A1, RCCD1, GRINA, TRAIP, HHIPL2, DUSP9,
LTBR, RPAP1, TAFAZZIN, HOXC9, POLR3E, SIRT3, PSEN2, TMEM9, DCST2, METTL26, GRIN2D, PPAN, DNASE2, ATP6AP1, C1QTNF6, HSF4, LLNLR-304A6.2, TNNI3, ABHD14B, SOX13, CDC37, CD19, ASPHD1, ATXN7L2, ACADVL,
ANKRD23, TMEM214, HMG20B, TLE6, GTF2H4, MOGS, GCGR, ZIC5, AC000095.9, TJAP1, FOXN4, SIGMAR1, PIERCE1, STX10, ZMYM3, UNC119, DNMT3B, HOXC10, SLC61A1, MNX1, ATN1, PIH1D1, SRRT, CDPF1, ESRP2,
RRP9, FRS3, RP4-740C4.5, TRMT1, PYCR1, HOXC4, MATK, ABHD6, PRICKLE3, INO80E, OTX1, RP11-577H5.1, AGAP14P, AAAS, CIAO1, ANO8, CCDC137, JAGN1, NMRAL1, MCRIP2P1, TKFC, KDELR1, TUFM, COQ8A, DPH2,
PDXP, HYAL1, NOL3, MPV17L2, NLRX1, CYBA, INPP5J, ENTR1, TROAP, ARRDC2, PEX5, ZGLP1, UBQLN4, PPIB, LPAR2, WASH7P, IQSEC2, MSLN, ADM5, CPSF7, DAZAP1, DCAF1, LGALS3BP, EPOR, RTL8A,
CDK18, MMP15, SERPINB6, COA4, ATP13A1, DPAGT1, C1QTNF12, DNAAF5, SARS2, IP6K2, EFNA3, CATSPER3, VKORC1, PPOX, RP11-133N21.7, H3C9P, RAP1GAP, SHMT2, SYPL2, NAXD, CXXC1, ANKRD34A, GORASP1, FCHO1, SAMD10,
IGSF8, TEAD4, EIF3B, SMYD5, GOLGA8UP, UBAP2L, NPRL3, KAT2A, ECE2, PRR14, PTPN23, DDX54, RNPS1, IMPA2, RP11-435I10.3, ZNF384, ANKZF1, SOX12, ACD, HCN3, IFRD2, NPTX1, MRPL38, KIF18B, SCRN2,
MRPL4, SMIM10, DECR2, CD70, RP11-261C10.7, ZNF76, PEMT, ABCC2, LYG1, PPME1, AC112497.1, HEY2, FKBP10, PSRC1, STRCP1, TMEM94, BORCS8-MEF2B, ORAI1, OTUD5, SNORC, CLDN15, TOB1, DHRS11, MEN1, HSBP1L1,
SCAP, MACROD1, CBS, TLE2, CBX8, VAMP1, AC090945.1, FAAHP1, EXOSC5, DDX23, POP7, CTSA, ST6GALNAC4, RP11-5A19.5, DUSP5P1, P3H4, RP11-834C11.12, HYAL3, ALG1L6P, BTN1A1, CCNE1, FAM193B, ACTL8, FXR2, STRA13
